Transcription factor: ZNF598 (zinc finger protein 598, E3 ubiquitin ligase)
Species: Homo sapiens
Database: ChEA3 tissue library, prostate
Content: genes co-expressed with the factor in samples of this tissue

Co-expressed genes (300):
CSNK1G2 CLUH KLF16 MYBBP1A POLRMT RPUSD1 SF3A2 PTBP1 TELO2 SACK1H SIRT6 TRABD NCLN PELP1 TRAF7 RNF126 NDOR1 PPAN-P2RY11 SCAF1 TBL3 SH3GL1 MAP2K2 PKP3 LSR CAPN15
AXIN1 PRR22 REXO1 TMEM259 COASY GIT1 NSMF SENP3 CACTIN PTGES2 THOP1 RHOT2 CHTF18 ZNF668 RANGAP1 TSSK6 TBC1D10B U2AF2 FPGS ADRM1 MTA1 EDC4 ATP13A1 MGAT4B HGS
SGTA ARHGDIA RAVER1 NOC4L TCF3 MRPL4 CTU2 WIZ SAMD1 CEP170B PSMD3 AKT1S1 GMEB2 MAP1S MAPK7 MBD3 DUS3L SETD1A DCAF15 KHSRP TRIM28 MRM1 CHERP ABHD8 VARS1
NR2F6 ZNF777 E4F1 RAB35 JAG2 KATNB1 RBM42 INTS1 NELFB TMUB1 NUBP2 TOMM40 EIF5A SARS2 BSG PKMYT1 ZNF787 DAZAP1 TRIM65 BAG6 TIMM44 BCKDK IKBKG CTB-50L17.10 PRPF19
DBNDD1 MAP2K7 ZNF768 IRAK1 PPAN R3HDM4 LONP1 CSK BCL9L ENTR1 TRAF2 DDX54 TAF6 AP3D1 CNTROB SLX9 MEN1 SNAPC4 FKBP8 SLC27A4 TMEM250 MAP3K10 CCDC86 FBXW5 REEP4
PPP4C WDR18 UPF1 IMPDH1 PKN1 SACK1G NIBAN2 TP53I13 FOXK2 MTA2 CDR2L DDA1 TNPO2 DHX37 ZNF628 RNPS1 HSPBP1 GAS2L1 CDC34 ZMYND19 FASTK POLD1 RNF40 SNRPB UBE2O
RPS6KA4 POLR2E CHMP1A RIC8A HNRNPL CCAR2 DUS1L ZNF408 WDR5 CLPP ILF3 MRPL38 CC2D1A TRAF4 GPS1 VARS2 MYPOP KLC2 ANKRD13B FBXL19 PYCR1 LRFN3 KCTD5 ADAT3 XAB2
MEPCE GIPC1 NELFA NUP62 SLC52A2 ZBTB45 TEDC2 DVL2 PCNX3 AGAP3 TAOK2 GMIP TSSC4 DNAAF5 GTPBP3 GNA11 ST6GALNAC4 THAP11 FHOD1 ABHD16B STK11 MLLT1 FAAP100 MARS1 ADM5
STARD3 TEKTIP1 LRFN4 CFL1 ZNF653 GPR137 YDJC PRMT5 NOL6 PRR14 POLG SSBP4 ELAC2 ELMO3 DHX38 MYO1C PFKL ZNF282 ANAPC2 MRPL12 ZC3H18 BTBD2 AKT1 ALDOA SLC4A2
CDC37 RTN4R RFNG TRAP1 PPP6R1 IFRD2 TACC3 LLGL1 RELL2 SMPD4 SBF1 DAPK3 MRPS2 DHX16 PFAS NPRL3 SCYL1 SF3B4 RNH1 FARSA TUT1 FLII BYSL NAPRT CAD
PFN1 ZNF48 CEP131 QSOX2 E2F1 EVPL MCRS1 CHAF1A SLC25A1 ZNF319 DOHH SAPCD2 ADISSP MED24 PUF60 ERAL1 SLC29A2 SLC2A4RG LMNB2 CSNK1E RNF208 SKIC2 YIF1A IPO4 TAF6L
PLEKHG4 WRAP53 PMPCA HNRNPUL2-BSCL2 FASTKD4 PLK1 TMEM161A FAM174C HMBS DBN1 DHCR7 SRRT LSM14B PNPLA6 PPP1R14B PRKCSH TUBG1 PTDSS2 CTDNEP1 BCAR1 RAB40C SLC10A3 OGFR TMEM129 PRRC2A
